schistosomiasis
Caenorhabditis elegans, Alliance of Genome Resources disease annotations

A parasitic helminthiasis infectious disease that involves infection of the intestine, urinary tract, skin, liver and spleen caused by multiple species of the trematode fluke of the genus Schistosoma. The symptoms include fever, chills, nausea, abdominal pain, diarrhea, malaise, myalgia, liver and spleen enlargement, rash and hematuria.

Identifier: DOID:1395
Synonyms: bilharziases; Bilharziasis; Katayama Fever; schistosomiases
Parent terms: is a fasciolopsiasis
Child terms with annotated genes: intestinal schistosomiasis (9); urinary schistosomiasis (1)
Evidence codes: IEA electronic annotation

Associated genes (1):
- bud-31 (Protein BUD31 homolog): marker via orthology, IEA based on Bud31 (Rno)

Further genes annotated to more specific terms (10):
- grd-11 (GRounDhog (hedgehog-like family))
- wrt-1 (Warthog protein 1 N-product)
- sta-1 (Signal transducer and activator of transcription 1)
- wrt-7 (Warthog protein 1)
- wrt-8 (Warthog protein 8 N-product)
- grd-2 (Ground-like domain-containing protein)
- hog-1 (HintN domain-containing protein)
- grd-1 (Ground-like domain-containing protein)
- wrt-4 (Warthog protein 4 N-product)
- qua-1 (Protein qua-1)
